ABC-type taurine transporter transporter activity
Escherichia coli K-12, Gene Ontology annotations

Enables the transfer of taurine from one side of a membrane to the other according to the reaction: ATP + H2O + taurine(out) = ADP + phosphate + taurine(in).

Identifier: GO:0015411
Synonyms: taurine ABC transporter
Parent terms: is a taurine transmembrane transporter activity; is a ABC-type alkanesulfonate transporter transporter activity
Aspect: molecular function
Evidence codes: IEA electronic annotation; NAS non-traceable author statement

Genes annotated directly (1):
- tauB (taurine ABC transporter ATP binding subunit): enables, IEA

Complexes and other annotated entities (1):
- Taurine ABC transporter complex: enables, NAS PMID:10781534
